Organism: Homo sapiens
Source: Harmonizome dataset CM4AI U2OS Cell Map Protein Localization Assemblies
Set type: biological term
Association: protein-biological term associations from integrated AP-MS interactions and IF imaging
Measurement: association by data aggregation

Genes (13):
CDK5 DDB2 DDR1 EVA1B HOXD4 IL13RA2 METTL9 NECTIN3 SCAMP1 SNX7 SSX2IP TJP1 TMEM186

Gene set: No annotation - 14
